# protruding tongue

Organism: Mus musculus (genes given as human orthologs)
Source: Harmonizome dataset MGI Mouse Phenotype Associations 2023
Set type: phenotype
Association: gene-phenotype associations from phenotyping studies of knockout mice
Measurement: association by various assays depending on phenotype

Tongue extending beyond the alveolar ridges or teeth at rest. (Human Phenotype Ontology, HP_0010808)

Genes (21):
STRADA SHROOM3 SLC26A2 VPS4A PAPSS2 LRP6 UBN2 PTHLH TMEM209 SIM2 WDR11 CREB3L2 SLC27A4 SLC35D1 NUBP2 RCN3 PTH1R ACAN SLC25A1 COL11A1 AXIN2
